# Vulvar cancer

Organism: Homo sapiens
Source: Enrichr library Rare Diseases AutoRIF Gene Lists
Set type: genes associated with a disease
Resource: https://amp.pharm.mssm.edu/geneshot/

Genes (138):
ABO, AFP, AGA, AHR, AKT1, ALB, ANG, APC, APOD, ARC, ASL, BAD, BAX, BCR, BOLL, BRAF, BRCA2, CA2, CA9, CASP3, CAST, CCNB1, CCND1, CD163, CD1A,
CD207, CD34, CD4, CD44, CD68, CD99, CDH1, CDK4, CDKN1A, CDKN1B, CDKN2A, CDX2, CEACAM5, CIC, CKAP4, COIL, COL1A1, CTNNB1, CYP19A1, CYP2D6, EGF, EGFR, EPCAM, ERBB2, ERCC1,
EWSR1, FAS, FBXW7, FGFR2, FGFR3, FHIT, FLI1, FOS, FOXP3, FUS, GAL, GAN, GATA3, GDA, GP5, HIF1A, HLA-A, HLA-B, HLA-DRB1, HMGA1, HMGA2, HP, HPD, HRAS, IL10,
ITCH, KIT, KL, KRAS, KRT20, KRT5, KRT7, KY, LAT, LIPA, MCC, MCM2, MDM2, MGMT, MIB1, MKI67, MLANA, MMP2, MTOR, MUC2, MUC5AC, MVD, MYC, NODAL, NRAS,
NUCLEOLIN, OSCAR, PALM, PAPPA, PCNA, PDC, PDGFB, PIK3CA, PIP, PLAG1, POLE, POR, PTEN, PTER, PTGS2, PTS, REN, RHO, SFN, SLN, SMAD4, SMARCB1, SOX2, SRC, SRI,
TERT, TG, TGFB1, TLE5, TNF, TNN, TOP2A, TP53, TP63, TTPA, VDR, VEGFA, VIP
